Organism: Homo sapiens
Source: PTMsigDB
Category: kinase substrate sites curated by PhosphoSitePlus

Substrates and sites (6):
- FLII (FLII actin remodeling protein): S436; T818
- GSK3B (glycogen synthase kinase 3 beta): S9
- HSD17B4 (hydroxysteroid 17-beta dehydrogenase 4): S318
- ITCH (itchy E3 ubiquitin protein ligase): S450; T385
- LCP1 (lymphocyte cytosolic protein 1): S5
- MDM2 (MDM2 proto-oncogene): S166

Kinase: SGK3 (serum/glucocorticoid regulated kinase family member 3)
